Organism: Macaca mulatta
Source: Gene Ontology annotations
Aspect: biological process
Evidence codes: IEA electronic annotation

Genes annotated directly (3):
- CSF1R (colony stimulating factor 1 receptor): involved in, IEA
- CD9 (CD9 molecule): involved in, IEA
- CD81 (CD81 molecule): involved in, IEA

Further genes annotated to more specific terms (23):
TNFSF18, C5, MMP14, CSF1, MAPK1, EMILIN1, RARRES2, MSTN, MDK, AKIRIN1, MTUS1, TRPV4, C5AR1, P2RY12, CXCL17, C3AR1, STAP1, MAPK3, CCL5, PTK2B, TREM2, CMKLR1, CX3CL1

GO term: regulation of macrophage migration
Any process that modulates the frequency, rate or extent of macrophage migration.
Identifier: GO:1905521
Parent terms: is a regulation of mononuclear cell migration
Regulates: regulates macrophage migration
Child terms with annotated genes: regulation of macrophage chemotaxis (18); regulation of microglial cell migration (5); negative regulation of macrophage migration (3); positive regulation of macrophage migration (17)
